Organism: Mus musculus
Source: Enrichr library MGI Mammalian Phenotype 2017
Set type: genes associated with a phenotype

Genes (19):
Nectin3 Foxf2 Chuk Lgr4 Mab21l1 Hesx1 Pxdn Col2a1 Tgfa Foxc1 Foxe3 Lmx1b Otx2 Pitx3 Adam17 Nectin1 Gas1 Bmp4 Src

Set: MP:0005193 abnormal anterior eye segment morphology
